Organism: Homo sapiens
Source: miEAA, GO Annotations indirect mature

microRNAs (22):
hsa-miR-101-3p hsa-miR-1252-5p hsa-miR-144-3p hsa-miR-16-5p hsa-miR-218-5p hsa-miR-3153 hsa-miR-3180-5p hsa-miR-335-5p hsa-miR-4311 hsa-miR-4643 hsa-miR-466 hsa-miR-4744 hsa-miR-4789-3p hsa-miR-520a-5p hsa-miR-525-5p hsa-miR-5584-5p hsa-miR-6730-5p hsa-miR-6733-5p hsa-miR-6739-5p hsa-miR-6758-5p hsa-miR-6856-5p hsa-miR-6873-5p

microRNA set: negative regulation of shelterin complex assembly (GO:1904791)
